Ddb1-Ckn1 complex
Candidozyma auris, Gene Ontology annotations

A heterodimeric nucleotide-excision repair complex that is involved in transcription-coupled repair. The subunits are known as Ddb1 and Ckn1 in S. pombe; Ddb1 contains a motif called the DDB-box that interacts with adaptor proteins for DDB1/cullin 4 ubiquitin ligases.

Identifier: GO:0070912
Parent terms: is a nucleotide-excision repair complex
Aspect: cellular component
Evidence codes: IEA electronic annotation

Genes annotated directly (1):
- B9J08_005058: part of, IEA
